Disease: Spontaneous hemolytic crises
Species: Homo sapiens
Database: DisGeNET, all sources
UMLS: C4025184
Class: Disease or Syndrome

Score 0.1 to 0.3 (7):
ANK1, EPB42, GPI, SLC2A1, SLC4A1, SPTA1, SPTB
